Organism: Mus musculus
Source: Alliance of Genome Resources disease annotations
Evidence codes: IEA electronic annotation

Associated genes (1):
- Tnfrsf11b (tumor necrosis factor receptor superfamily, member 11b (osteoprotegerin)): implicated via orthology, IEA based on TNFRSF11B (Hsa)

Disease: Paget disease of bone 5
A Paget's disease of bone that is characterized by short stature, progressive long bone deformities, fractures, vertebral collapse, skull enlargement, and hyperostosis with progressive deafness and that has material basis in osteoprotegerin deficiency caused by homozygous or compound heterozygous mutation in the TNFRSF11B gene on chromosome 8q24.
Identifier: DOID:0081368
Synonyms: chronic congenital idiopathic hyperphosphatasemia; familial idiopathic hyperphosphatasemia; familial idiopathic hyperphosphatasia; familial osteoectasia; hereditary hyperphosphatasia; hyperostosis corticalis deformans juvenilis
Parent terms: is a autosomal recessive disease; is a Paget disease of bone
